Organism: Mus musculus
Source: Enrichr library Allen Brain Atlas
Set type: genes expressed above or below the brain average in a brain structure
Resource: http://www.brain-map.org/

Up-regulated or higher (301):
Zfp14, Mobp, Or13j1, Kcnk5, LOC100506944, Abca2, Aida, Tmx4, Dnpep, Akr1b10, Crybb2, Usp6nl, Pax5, TPD52L3, Exd1, Armcx6, Slc23a3, Fyttd1, Ranbp1, Ncam1, Vsx1, S1pr2, Usp39, Eid3, Lrrtm2,
Col1a2, Apoh, Rpl12, Ube2u, Slc10a2, G0s2, Slc5a7, Vwce, Hectd3, Npff, Fchsd2, Mmp13, Eml2, Gimap6, Sncg, Ptov1, Krt14, Igsf10, Ephb1, Or4b1, Slc13a1, C11ORF49, Tph2, Unc13c, Mrpl19,
Glra3, Rrm2b, Awat2, Fignl1, Tuft1, Hpse2, Lmln, Dscc1, Nhej1, Polr2m, Ttyh2, Slc18a3, Nfkbib, Ifrd2, Noc3l, Bnc2, Qdpr, Disp1, Ddc, Ppl, Gpr20, RNF113A, Eef1e1, Ntn1, Ube2i,
Sox10, Pik3c2a, Rtkn2, Spsb2, Wdpcp, Mos, Gip, Ndn, Sema6a, Grb10, Prmt2, Nqo2, Tmem19, Tmem154, Neurod4, Ttc23l, Arhgef15, Il12a, Csn2, Hjurp, Lix1, RPS4Y1, Rcan3, Hcrtr1, Npas1,
Nt5c1a, Cdh23, Slc6a2, Lypd6b, Sntg2, Cdv3, Npnt, Ovgp1, Gad2, Bend6, Slc7a7, Rrm2, S100a9, Prop1, Acat2, Tsen15, Alg2, Dnai1, C8g, Zcwpw1, Med30, Ebf3, Crebl2, Adgrg1, Ubfd1,
Chat, Agr3, Cygb, Chrm2, Plxna1, S100g, Carmil3, Tmem41a, Fen1, Ptger2, Gpaa1, Xpnpep2, Fkbp11, Tulp4, Shroom4, Stbd1, Acadl, Ly75, Ghdc, Slc6a4, Tnfsf14, Th, Hexim2, Cbfb, Spag11b,
Kcnj1, Flt3l, Bche, Kcnk9, ZNF420, Csta1, Krt4, Oprm1, Cacna2d2, Gpsm1, Aldh1l1, Rimklb, Coxfa4l2, Prom1, Mecp2, Ptx3, Scrt2, Casp9, Rnf38, Arhgef40, Cct8, Smad9, Nkain4, Rps20, Trappc4,
Ranbp6, Tmigd1, Maged2, Apoc4, Vma12, Gpc5, Hnf1a, Rpp30, Psmb9, Rnase1, Fam135a, Ubqln2, Invs, Ahnak, Ibsp, Cdc7, Slc22a15, Tonsl, Tbkbp1, Gzmk, Syngr2, Gsdme, Gch1, Itga8, TAS2R60,
Plce1, Gpr139, Atpsckmt, Setd4, Ca1, Rdm1, Gpr101, Maoa, Acot4, Il23r, Rac3, Pdcl2, Nipal2, Agtr2, Tubb4a, Ppef1, Kat2b, Asl, Gjd3, Ugt2a2, Otp, Plcxd3, Mcam, Gpr183, Fam120c,
Gatm, Syt4, Batf, Rraga, Lrsam1, Fam81b, Agxt2, Clcn6, Sc5d, Zfp830, Zbtb5, Tsks, Slc7a6, Ergic2, Slc4a9, Igdcc4, Sv2c, Sema3f, Ndp, Nova1, Mpl, Irx2, Hmgcll1, Egflam, Itpr3,
Slc10a4, DYNLT1, Gnpda2, Pak4, Yipf2, Mageb5, Nenf, Il20ra, Arhgef10, Crygn, Cyth4, Cd83, P2rx5, Wnt2, Mmp27, Snapc5, Chrnb3, Ufsp2, Cdkl1, Rnd1, Slc18a2, Eya3, Irx4, Rps18, Fgfr1,
Cxcl2, TAS2R4, Trim40, Peg10, Nmrk2, Nsmaf, Rab44, Gucy2c, S100a13, Itgad, Glul, Klhl1, Crygb, Slc22a5, Washc4, Pafah1b3, En1, Cubn, Ralyl, Fstl5, Ache, Pdcl3, Disp2, Paip2b, Ptpn11,
Pms1

Down-regulated or lower (300):
Lad1 Crtc2 C12ORF60 Cpa3 Matn2 Eif4ebp2 Tspan33 LOC102288414 Scnn1a Otor Stk3 Txndc2 Cst5 Gsx2 C2ORF82 Tbl1x Cdca7 Ctsk Rspo3 Mmp21 Arx Cblc Ap4m1 Rpl3l Gabrd
Fbxo8 Slc33a2 Gpr15 Efcab7 Cxcl10 Serp1 Angpt2 Btg3 Naa20 Peli1 Dennd10 Ca3 Lipg Smurf2 Kcnv1 Pla2g2f UGT2B10 Reln Adm Ehd2 Ucp1 Snx5 Isx C4ORF17 Ccdc86
Cybb Zfp277 Or2t1 Slc25a32 Gbp5 Lipn Spmap2l Tmem179b Zfp354a Or11h6 Akt2 Cinp Gemin4 Ivns1abp Npbwr1 Il2rb Psmg3 Bsx Nup43 Irf5 Ttl Eno4 Tbata Nsun6 Rfc3
Rilpl2 OR2T8 Il17re Plek UGT2B7 Rpp40 Galnt7 Tdo2 Slc17a3 C6ORF15 Hsd3b7 Hs1bp3 Zfp346 Hoxa7 Pkd1l2 Cnot8 Sack1e Birc3 Exoc5 Marveld2 Psmd8 Jmjd8 Arid5a Tbx10 Inmt
Nalcn C19ORF25 Iqcf5 Trib3 Tor1a Sypl2 Nsmce1 Ube2t Sh3yl1 Get4 Spata20 Muc15 Bcl7c Aqr Lman1l Mzf1 Cuzd1 Hes1 Yap1 Slurp1 Sh2d4b Rfx3 Lrp10 Tmem114 Dpm3
Smtn Slc44a3 Fyb2 Cdc14b Pnmt Commd2 Zbtb22 Egfr ZNF613 Usp16 Kmo Adamts18 Tyrobp Hrh2 Higd1c Trp73 Ccn4 Stoml3 Myom3 C11ORF24 B3gnt7 Col22a1 ZNF565 Axin2 Rangrf
Alpi Hoxc12 Fbxo6 Aup1 Cd37 Rtn4rl1 Haus1 Mrgprx3-ps Tram2 Nlrp5 Rdh5 Boc Mybpc2 Tex22 Osgin1 Rassf7 Fmo5 C9ORF40 Slc5a9 Cd320 Ddx3y Ryr1 Guca1a Myh3 Or4e2
Apol6 Itgb5 Acvr1c B4galt4 C1qtnf7 Syde2 Aadac Vil1 Rest Polq Krtcap2 Adam20 Taf12 Dnmt3l Alpk1 Fars2 Itga11 G2e3 Txndc11 Ttr Zfp865 Ckap2l Cfap52 Nras Serpinb2
Tnfaip8l1 Alkbh1 Ptprr Tagln2 Xirp1 Pla2g3 Lat2 Cyp17a1 Hoxd13 Egfl6 Dnase1l1 Rc3h1 L3mbtl3 Carm1 Mettl6 Mrgprx2 Armc10 Mcm3 Stk4 Kdm6a Arl4a Gpr35 Ms4a2 Klrb1 Slc46a1
Ccdc121 Nek8 Pdc Vps16 Rmnd5b Mfsd2b Jund Inhbc Seh1l Calhm5 Zdhhc6 Cox7a1 Mia2 Pex11a Ubtd2 Strc Cln3 Rnf2 Blvrb Elmo3 Prss41 Sned1 Timp1 Hivep3 Klf11
Farp1 Smtnl2 Dlgap1 Grb7 Sod3 Tceal7 Reg3g Il6ra Gk Rbp1 Prf1 Adamts15 Vangl1 Prkab1 Mrpl14 Tiam2 Crip1 Twf2 Llgl2 Ticam1 Sec63 Maml3 Zxdc Wfdc9 Nemp1
Cxcr1 C12ORF66 Alg3 Ddah2 Arf6 Alg9 Gzma Il34 Hmgb4 Mpzl2 Fxyd1 Lair1 Tctn2 Pkhd1 Mgam Nt5c Mpg Ppwd1 Socs3 Socs6 Adi1 Wdr86 Prelid2 Utp4 Fam162b

Set: intermediate stratum of isBL
